Relations of Homo sapiens RNF31 in MSigDB transcription factor motif sets, through Pathway Commons

RNF31 has its expression controlled by ELF1; ETS1; ETS2; IRF1; TP53.